zonula adherens assembly (GO:0045186)
Drosophila melanogaster, FlyEnrichr library GO Biological Process 2018

Set type: genes annotated to a Gene Ontology biological process

Genes (10):
- aPKC (atypical protein kinase C)
- arm (armadillo)
- baz (bazooka)
- crb (crumbs)
- kst (karst)
- par-6 (par-6)
- Patj (patj)
- scrib (scribble)
- sdt (stardust)
- shg (shotgun)
